Set: spindle pole (GO:0000922)
Species: Caenorhabditis elegans
Database: WormEnrichr library GO Cellular Component AutoRIF
Set type: genes linked to the term through PubMed papers that mention both

Genes (126):
tba-2, ubxn-2, nmy-2, gsp-2, spe-6, unc-75, pkc-3, spd-2, ect-2, lin-23, aspm-1, zyg-1, pph-4.2, cls-3, rsa-1, him-10, tpxl-1, ric-8, dli-1, spd-1, emr-1, ccep-290, moe-3, F46C5.9, paa-1,
gsk-3, klp-15, gpc-2, san-1, sds-22, drh-3, ags-3, rho-1, unc-84, sas-6, klp-16, lis-1, cdk-2, sas-4, ptr-25, zyg-8, zyg-12, ajm-1, mlc-4, unc-83, kin-19, cki-2, saps-1, gsp-1, lap-2,
pie-1, szy-2, him-3, pph-4.1, usp-46, let-99, klp-19, ran-1, baf-1, gpb-1, sas-1, air-1, gpr-2, rsa-2, goa-1, gpa-16, lin-28, oma-1, ima-2, smc-4, math-33, lem-2, cls-2, mes-1, sur-6,
txdc-9, mop-25.2, strd-1, cdc-42, par-3, cyk-4, lmn-1, mel-28, air-2, src-1, let-92, mesp-1, mdf-1, tac-1, mei-2, zen-4, anc-1, mei-1, lin-14, pph-6, spd-5, cdk-1, szy-20, zyg-9, klp-7,
lin-41, hal-3, txl-1, czw-1, lem-3, gpr-1, cgh-1, mel-26, tba-1, tbb-2, mix-1, sep-1, plk-1, let-711, klp-18, ego-1, T16G12.1, sfa-1, sun-1, sas-5, cyb-3, ekl-1, lin-5, ccr-4, sad-1,
cmd-1
